Organism: Homo sapiens
Source: Enrichr library DisGeNET
Set type: genes associated with a disease
Resource: https://www.disgenet.org

Genes (182):
TGFB2, MMP1, MDM2, AGT, CXCL10, CD68, COPS5, SMAD2, BCR, MMP9, TERF1, IFNA6, CYP3A4, NOTCH4, TIMP3, KRT7, CALCA, EXT1, MKI67, NCAM1, FCGR3B, NXT1, NOTCH3, SERPINB3, HYCC1,
SOD1, CKS1B, IL15, TLR2, SOAT1, ALB, CYP2C19, IL18, IKBKG, CKS1BP7, GNMT, TNFRSF10B, F2, HFE, TNFSF10, SLC17A5, DNMT3B, TGFA, COX17, NNT, ST14, TSLP, MYC, MMP2, CKS2,
EMB, TFAM, HBB, IFNB1, PMM1, BAGE, PDIA3, RIT2, TAP1, PSMD10, POT1, EFL1, IFNA1, PLXNA2, IFNL4, CNR2, ERVK-19, ITGAV, HSPA1B, CSTB, PNPLA3, CCL2, NUP88, CYP2D6, AREG,
ACTA2, RASSF1, SPINT1, AICDA, GUSB, IL6, PAEP, TF, MT1A, MMP3, ATP7A, RUNX3, PON1, GPX1, APOM, MRPL28, PTGS2, IFNA2, NFKB1, CD40LG, HGF, CASP3, IFNG, FCGR3A, MIR21,
IGF2, BCL2, EPHX1, HIC1, HSPA1L, SOCS3, MIR4717, ERVK-11, IL1B, LIPC, MET, NOS2, NRF1, GLB1, IL1A, TNF, CAT, THPO, FN1, IFNL3, EIF1, SERPINA1, ANXA2, AURKB, DNMT3A,
ITGA5, CDH1, KRT19, HLA-DRB1, B2M, CALR, IL17A, MIR221, HLA-G, CR1, VIPR1, EPO, CTAG1B, NGF, S100A9, ACKR2, PDSS2, TNFSF14, KRT18, RBM45, IFNA13, TP53, GPT, OGG1, CDKN2A,
CDKN2B, DNMT1, MT-CYB, TNC, VDR, MIR122, TNFRSF9, STAT1, PLK1, MMRN1, SIRT6, SPINK1, STAT3, SUB1, APOBEC3G, TAP2, MARCKS, KRT88P, SMAD3, TGFB1, FAS, CTAG1A, ATOX1, TLR9, CP,
CD81, COMMD1, IFNA5, PRSS3, CCS, AFP, IL10

Gene set: Hepatitis, Chronic
